Organism: Homo sapiens
Source: Harmonizome dataset Pathway Commons Protein-Protein Interactions
Set type: interacting protein
Association: protein-protein associations from low-throughput or high-throughput protein-protein interaction data
Measurement: association by data aggregation

Genes (74):
AARS1 ABI1 ABI2 ACTA1 ACTA2 ACTB ACTBL2 ACTC1 ACTG1 ACTG2 ACTR2 ACTR3 ACTR3B ANP32A ANP32B APP ARPC2 ARPC3 ARPC4 ARPC5 ARPC5L AURKA BRK1 BTF3L4 CALR
CALU CDC42 CYFIP2 DHPS DR1 GAB1 GON7 HSF1 HTT IPO11 LRRK2 METTL1 NCK1 NCK2 NCKAP1 NEDD8 PACSIN1 PAK1 PAN2 PDCD4 PDGFB PDGFRB PFN1 PFN2 PFN3
PPP2R5D PRKACB RAC1 RAC2 RANGAP1 RHOU RPA2 SH3GL3 SRPK2 SUMO1 SUMO2 SYNJ1 TOM1L1 TPD52 TPD52L2 TPRKB TUBG1 UBC UBE3A VBP1 WAS WASF1 WASF2 WASL

Gene list: ARPC1B
actin related protein 2/3 complex, subunit 1B, 41kDa. This gene encodes one of seven subunits of the human Arp2/3 protein complex. This subunit is a member of the SOP2 family of proteins and is most similar to the protein encoded by gene ARPC1A. The similarity between these two proteins suggests that they both may function as p41 subunit of the human Arp2/3 complex that has been implicated in the control of actin polymerization in cells. It is possible that the p41 subunit is involved in assembling and maintaining the structure of the Arp2/3 complex. Multiple versions of the p41 subunit may adapt the functions of the complex to different cell types or developmental stages. This protein also has a role in centrosomal homeostasis by being an activator and substrate of the Aurora A kinase. [provided by RefSeq, Mar 2011] (NCBI Entrez Gene Database, 10095)
Link: http://www.ncbi.nlm.nih.gov/gene/10095
